# absent hair follicles

Organism: Mus musculus
Source: Mouse Genome Informatics, Mammalian Phenotype annotations of single-gene genotypes

missing epidermal invaginations from which the hair shaft develops

Genes whose perturbation gives this phenotype (8):
- Cask (calcium/calmodulin dependent serine protein kinase): Cask<Tg(Bnlf1)1Wln>/Cask<Tg(Bnlf1)1Wln> PMID:8494785
- Ctnnb1 (catenin beta 1): Ctnnb1<tm1(Nfkbia)Rsu>/Ctnnb1<+> PMID:11585809
- Edar (ectodysplasin-A receptor): Edar<dl-J>/Edar<dl-J> PMID:9799834
- Ift27 (intraflagellar transport 27): Ift27<tm1a(EUCOMM)Hmgu>/Ift27<tm1a(EUCOMM)Hmgu> PMID:26023097
- Ngfr (nerve growth factor receptor (TNFR superfamily, member 16)): Ngfr<tm1Jae>/Ngfr<tm1Jae> PMID:1317267
- pf (pupoid fetus): pf/pf
- Shh (sonic hedgehog signaling molecule): Shh<tm1Amc>/Shh<tm1Amc> PMID:9768360
- Trp63 (transformation related protein 63): Trp63<tm1Fmc>/Trp63<tm1Fmc> PMID:10227294; Trp63<tm1Brd>/Trp63<tm1Brd> PMID:10227293; Trp63<tm3.2Brd>/Trp63<tm3.2Brd> PMID:11857801; 1 more

Identifier: MP:0000378
Parent terms: is a abnormal hair follicle morphology
